Uroderma magnirostrum: curated Gene Ontology annotations
Source: UniProt-GOA
Evidence codes: ISS sequence or structural similarity

mitochondrial inner membrane (cellular component, GO:0005743)
- MT-CYB (Cytochrome b): located in, ISS
